Organism: Mus musculus
Source: miEAA, miRTarBase mature

microRNAs (9):
- mmu-miR-185-5p
- mmu-miR-3473a
- mmu-miR-466d-5p
- mmu-miR-466i-5p
- mmu-miR-466k
- mmu-miR-466l-5p
- mmu-miR-574-5p
- mmu-miR-741-3p
- mmu-miR-882

microRNA set: Tyw3
